Organism: Homo sapiens
Source: Harmonizome dataset PFOCR Pathway Figure Associations 2023
Set type: pathway

Genes (14):
BMI1, EGFR, ESR1, HBB, HOXA10, ILK, IRF1, ITGB3, MSH6, RBBP4, RPL26, RPS16, STAT1, STAT6

Gene set: PMC2882184__F1
Pathway analysis using all altered genes and proteins (Pathway Figure Optical Character Recognition, )
Study: PMC2882184
Link: https://pfocr.wikipathways.org/figures/PMC2882184__F1.html
